mechanically
Homo sapiens, Harmonizome dataset GeneRIF Biological Term Annotations

Set type: biological term
Association: gene-biological term associations from literature-supported statements describing functions of genes
Measurement: association by literature curation

Genes (23):
- ADRB2 (adrenoceptor beta 2)
- BAG3 (BAG cochaperone 3)
- COL18A1 (collagen type XVIII alpha 1 chain)
- CXCL8 (C-X-C motif chemokine ligand 8)
- ECT2 (epithelial cell transforming 2)
- EGFR (epidermal growth factor receptor)
- FGF7 (fibroblast growth factor 7)
- FGG (fibrinogen gamma chain)
- FLNA (filamin A)
- FN1 (fibronectin 1)
- IL1B (interleukin 1 beta)
- KRT14 (keratin 14)
- MAPK14 (mitogen-activated protein kinase 14)
- MIR146A (microRNA 146a)
- MIR499A (microRNA 499a)
- PIEZO2 (piezo type mechanosensitive ion channel component 2)
- RGS2 (regulator of G protein signaling 2)
- SMPX (small muscle protein X-linked)
- SP1 (Sp1 transcription factor)
- TIMP1 (TIMP metallopeptidase inhibitor 1)
- TLR2 (toll like receptor 2)
- TRPV4 (transient receptor potential cation channel subfamily V member 4)
- VEGFA (vascular endothelial growth factor A)
